Gene set: synaptic vesicle localization
Species: Homo sapiens
Database: Harmonizome dataset GO Biological Process Annotations 2023
Description: Any process in which a synaptic vesicle or vesicles are transported to, and/or maintained in, a specific location. (Gene Ontology, GO_0097479)
Link: http://amigo.geneontology.org/amigo/term/GO_0097479
Set type: biological process
Association: gene-biological process associations from curated gene annotations
Measurement: association by literature curation

Genes (14):
CDH2 CDK5 DNM2 KIF5A KIF5B KIF5C NLGN1 RAB27A SNAPIN SPG11 SYNDIG1 SYNJ1 TMEM230 TOR1A
